Organism: Mus musculus
Source: miEAA, GO Annotations indirect mature

microRNAs (21):
mmu-miR-448-5p, mmu-miR-5113, mmu-miR-466i-3p, mmu-miR-500-3p, mmu-miR-1912-3p, mmu-miR-5112, mmu-miR-188-5p, mmu-miR-142a-3p, mmu-miR-3471, mmu-miR-201-5p, mmu-miR-3968, mmu-miR-582-3p, mmu-miR-139-5p, mmu-miR-694, mmu-miR-3063-3p, mmu-miR-3961, mmu-miR-1190, mmu-miR-3076-3p, mmu-miR-763, mmu-miR-1958, mmu-miR-501-3p

microRNA set: steroid dehydrogenase activity (GO:0016229)
